Senior-Loken syndrome 5
Danio rerio, Alliance of Genome Resources disease annotations

A Senior-Loken syndrome that has material basis in homozygous or compound heterozygous mutation in the IQCB1 gene on chromosome 3q13.

Identifier: DOID:0061279
Synonyms: SLSN5
Parent terms: is a Senior-Loken syndrome
Evidence codes: IEA electronic annotation

Associated genes (1):
- iqcb1 (IQ motif containing B1): implicated via orthology, IEA based on IQCB1 (Hsa)
